Organism: Caenorhabditis elegans
Source: Alliance of Genome Resources curated wild-type expression

Genes expressed here (99):
- acr-5 (Acetylcholine receptor subunit alpha-type acr-5): (Nematoda Life Stage, in situ reporter) PMID:33378642
- arrd-4 (Arrestin C-terminal-like domain-containing protein): (Nematoda Life Stage, in situ reporter) PMID:33378642; (Nematoda Life Stage, in situ reporter) PMID:15693946
- bra-1 (MYND-type domain-containing protein): (Nematoda Life Stage, in situ reporter) PMID:11353865
- cank-26 (Cilia- and flagella-associated protein 157): (Nematoda Life Stage, in situ reporter) PMID:15693946
- capa-1 (LYMARV-amide): (Nematoda Life Stage, in situ reporter) PMID:32350283
- ceh-100 (Homeobox domain-containing protein): (L4 larva Ce, expression assay) PMID:32814896
- ceh-18 (Homeobox protein ceh-18;POU domain protein): (L4 larva Ce, in situ reporter) PMID:32814896
- ceh-21 (Homeobox protein ceh-21): (L4 larva Ce, in situ reporter) PMID:32814896
- ceh-23 (Homeobox protein ceh-23): (L4 larva Ce, expression assay) PMID:32814896
- ceh-30 (Homeobox protein ceh-30): (L4 larva Ce, in situ reporter) PMID:32814896
- ceh-37 (Homeobox domain-containing protein;Homeobox protein ceh-37): (L4 larva Ce, expression assay) PMID:32814896
- ceh-38 (Homeobox protein ceh-38;One cut domain family member): (L4 larva Ce, in situ reporter) PMID:32814896
- ceh-39 (Homeobox protein ceh-39): (L4 larva Ce, in situ reporter) PMID:32814896
- ceh-41 (Homeobox domain-containing protein): (L4 larva Ce, in situ reporter) PMID:32814896
- ceh-44 (Homeobox protein cut-like ceh-44): (L4 larva Ce, expression assay) PMID:32814896
- ceh-48 (One cut domain family member): (L4 larva Ce, in situ reporter) PMID:32814896
- ceh-54 (Homeobox domain-containing protein): (L4 larva Ce, in situ reporter) PMID:32814896
- ceh-57 (Homeobox domain-containing protein): (L4 larva Ce, in situ reporter) PMID:32814896
- ceh-58 (Homeobox domain-containing protein): (L4 larva Ce, expression assay) PMID:32814896
- ceh-74 (Homeobox domain-containing protein): (L4 larva Ce, in situ reporter) PMID:32814896
- ceh-82 (Homeobox domain-containing protein): (L4 larva Ce, in situ reporter) PMID:32814896
- ceh-88 (Homeobox domain-containing protein): (L4 larva Ce, in situ reporter) PMID:32814896
- ceh-89 (Homeodomain-only protein): (L4 larva Ce, expression assay) PMID:32814896
- che-3 (Cytoplasmic dynein 2 heavy chain 1): (Nematoda Life Stage, in situ reporter) PMID:10790327
- che-7 (Innexin): (Nematoda Life Stage, in situ reporter) PMID:19621339
- clhm-1 (Calcium homeostasis modulator protein): (Nematoda Life Stage, in situ reporter) PMID:23884934
- cng-2 (Cyclic nucleotide-binding domain-containing protein): (Nematoda Life Stage, in situ reporter) PMID:23886944
- daf-25 (Dauer abnormal formation protein 25): (Nematoda Life Stage, in situ reporter) PMID:21124868
- ddn-1 (Protein containing ALS2cr12 (ALS2CR12) signature): (Nematoda Life Stage, in situ reporter) PMID:29301909
- del-4 (Amiloride-sensitive sodium channel): (Nematoda Life Stage, in situ reporter) PMID:29301909
- dkf-2 (Serine/threonine-protein kinase dkf-2): (Nematoda Life Stage, in situ reporter) PMID:19671928
- dmd-9 (DM domain-containing protein): (L4 larva Ce, expression assay) PMID:36454093
- dop-4 (Dopamine receptor 4): (Nematoda Life Stage, in situ reporter) PMID:16001968
- dyf-11 (TRAF3-interacting protein 1): (Nematoda Life Stage, in situ reporter) PMID:15693946
- dyf-3 (Clusterin-associated protein 1 homolog): (Nematoda Life Stage, in situ reporter) PMID:15713455
- eat-4 (Major facilitator superfamily (MFS) profile domain-containing protein;putative vesicular glutamate transporter eat-4): (Nematoda Life Stage, in situ reporter) PMID:33378642; (Nematoda Life Stage, in situ reporter) PMID:24243022
- efn-2 (Ephrin RBD domain-containing protein): (Nematoda Life Stage, in situ reporter) PMID:23979582
- eppl-1 (Ethanolamine-phosphate phospho-lyase homolog 1): (Nematoda Life Stage, in situ reporter) PMID:29301909
- ets-5 (ETS domain-containing protein;ETS domain-containing transcription factor ets-5): (Nematoda Life Stage, in situ reporter) PMID:28193866
- flp-12 (FMRF-Like Peptide): (Nematoda Life Stage, in situ reporter) PMID:33378642
- flp-13 (SPSAVPLIRF-amide): (Nematoda Life Stage, in situ reporter) PMID:15236235; (Nematoda Life Stage, in situ reporter) PMID:33378642; 1 more
- flp-21 (GLGPRPLRF-amide): (Nematoda Life Stage, in situ reporter) PMID:28143932; (Nematoda Life Stage, in situ reporter) PMID:19349961
- flp-22 (SPSAKWMRF-amide 3): (Nematoda Life Stage, in situ reporter) PMID:15236235
- flp-34 (FMRF-Like Peptide): (Nematoda Life Stage, in situ reporter) PMID:32576621
- flp-6 (QQDSEVEREMM): (Nematoda Life Stage, in situ reporter) PMID:15236235
- fut-1 (Alpha-(1,3)-fucosyltransferase fut-1): (Nematoda Life Stage, in situ reporter) PMID:17369288
- gcy-15 (Receptor-type guanylate cyclase gcy-15): (Nematoda Life Stage, in situ reporter) PMID:16547101
- gcy-21 (Receptor-type guanylate cyclase gcy-21): (Nematoda Life Stage, in situ reporter) PMID:16547101; (Nematoda Life Stage, in situ reporter) PMID:33378642
- glb-5 (Globin domain-containing protein): (Nematoda Life Stage, in situ reporter) PMID:19285466
- gpa-3 (Guanine nucleotide-binding protein alpha-3 subunit): (Nematoda Life Stage, in situ reporter) PMID:9055081; (Nematoda Life Stage, in situ reporter) PMID:33378642
- hlh-29 (BHLH domain-containing protein): (Nematoda Life Stage, in situ reporter) PMID:17258327
- ida-1 (Receptor-type tyrosine-protein phosphatase-like ida-1): (Nematoda Life Stage, in situ reporter) PMID:11086294
- ins-1 (Insulin-like peptide INSL5): (Nematoda Life Stage, in situ reporter) PMID:17079685
- irx-1 (Putative iroquois-class homeodomain protein irx-1): (L4 larva Ce, in situ reporter) PMID:32814896
- K07C11.10 (BBSome-interacting protein 1): (Nematoda Life Stage, in situ reporter) PMID:15693946
- kin-29 (Serine/threonine-protein kinase kin-29): (Nematoda Life Stage, in situ reporter) PMID:11832225
- kvs-1 (BTB domain-containing protein): (Nematoda Life Stage, in situ reporter) PMID:12533541
- lin-11 (Protein lin-11): (L4 larva Ce, expression assay) PMID:32814896; (Nematoda Life Stage, in situ reporter) PMID:11546744
- lin-29 (C2H2-type domain-containing protein;Zinc finger transcription factor lin-29): (L4 larva Ce, expression assay) PMID:30599092; (adult Ce, expression assay) PMID:30599092
- lin-41 (Protein lin-41): (Nematoda Life Stage, expression assay) PMID:35622497
- mapk-15 (Mitogen-activated protein kinase 15): (Nematoda Life Stage, in situ reporter) PMID:29301909; (Nematoda Life Stage, in situ reporter) PMID:28745435
- mir-234 (ncRNA): (fully-elongated embryo Ce, in situ reporter) PMID:31200102; (adult Ce, in situ reporter) PMID:31200102; 2 more
- mps-1 (MiRP K channel accessory Subunit): (Nematoda Life Stage, in situ reporter) PMID:12533541
- ncr-1 (NPC intracellular cholesterol transporter 1 homolog 1): (Nematoda Life Stage, in situ reporter) PMID:15509773
- ncs-1 (Neuronal calcium sensor 1): (Nematoda Life Stage, in situ reporter) PMID:11343658; (Nematoda Life Stage, in situ reporter) PMID:28143932
- nhr-67 (Nuclear hormone receptor family member nhr-67): (Nematoda Life Stage, in situ reporter) PMID:19641012
- nhr-83 (pseudo): (Nematoda Life Stage, in situ reporter) PMID:10545240
- nphp-1 (Nephrocystin-1-like protein): (Nematoda Life Stage, in situ reporter) PMID:15693946
- nphp-4 (uncharacterized protein): (Nematoda Life Stage, in situ reporter) PMID:15693946
- npr-1 (Neuropeptide receptor npr-1): (Nematoda Life Stage, in situ reporter) PMID:19349961; (Nematoda Life Stage, in situ reporter) PMID:12410311; 1 more
- npr-10 (G-protein coupled receptors family 1 profile domain-containing protein): (Nematoda Life Stage, in situ reporter) PMID:34465863
- npr-15 (Neuropeptide receptor 15): (Nematoda Life Stage, in situ reporter) PMID:22124329
- npr-5 (G-protein coupled receptors family 1 profile domain-containing protein): (Nematoda Life Stage, in situ reporter) PMID:19356718
- odr-2 (Homolog of Odr-2 (Two);Protein quiver;Protein sleepless): (Nematoda Life Stage, in situ reporter) PMID:33378642; (Nematoda Life Stage, in situ reporter) PMID:11139503
- odr-4 (Odorant response abnormal protein 4): (Nematoda Life Stage, in situ reporter) PMID:9590179; (Nematoda Life Stage, in situ reporter) PMID:24603482
- odr-8 (Ufm1-specific protease): (Nematoda Life Stage, in situ reporter) PMID:24603482
- olrn-1 (G_PROTEIN_RECEP_F1_2 domain-containing protein): (Nematoda Life Stage, in situ reporter) PMID:17986337
- ops-1 (G-protein coupled receptors family 1 profile domain-containing protein): (Nematoda Life Stage, in situ reporter) PMID:28193866
- osm-3 (Osmotic avoidance abnormal protein 3): (Nematoda Life Stage, in situ reporter) PMID:7714894
- osm-6 (Intraflagellar transport protein 52 C-terminal domain-containing protein): (Nematoda Life Stage, in situ reporter) PMID:9475731
- osm-9 (Ion transport domain-containing protein): (Nematoda Life Stage, in situ reporter) PMID:9334401
- plc-1 (1-phosphatidylinositol 4,5-bisphosphate phosphodiesterase epsilon-1;Phosphoinositide phospholipase C): (Nematoda Life Stage, in situ reporter) PMID:23887678
- pnc-1 (nicotinamidase): (Nematoda Life Stage, in situ reporter) PMID:24753121
- pros-1 (Homeobox protein prospero homolog 1): (L4 larva Ce, in situ reporter) PMID:32814896
- rdl-1 (Rentinal Degeneration 3-Like): (Nematoda Life Stage, in situ reporter) PMID:29282322
- sod-5 (Superoxide dismutase): (L3 larva Ce, in situ reporter) PMID:19056880
- srh-71 (Serpentine Receptor, class H): (Nematoda Life Stage, in situ reporter) PMID:29293491
- srt-27 (Serpentine Receptor, class T): (Nematoda Life Stage, in situ reporter) PMID:29293491
- srv-1 (Serpentine receptor class V-1): (Nematoda Life Stage, in situ reporter) PMID:29293491
- srw-119 (G-protein coupled receptors family 1 profile domain-containing protein): (Nematoda Life Stage, in situ reporter) PMID:29293491
- tax-2 (Cyclic nucleotide-binding domain-containing protein): (Nematoda Life Stage, in situ reporter) PMID:8893026
- tax-4 (Cyclic nucleotide-gated channel): (Nematoda Life Stage, in situ reporter) PMID:8893027
- tbb-4 (Tubulin beta-4 chain): (Nematoda Life Stage, in situ reporter) PMID:20421600
- tph-1 (Biopterin-dependent aromatic amino acid hydroxylase family profile domain-containing protein): (Nematoda Life Stage, in situ reporter) PMID:33378642
- tyra-2 (Tyramine receptor tyra-2): (Nematoda Life Stage, in situ reporter) PMID:31320626; (Nematoda Life Stage, in situ reporter) PMID:15953361
- ugt-50 (Putative UDP-glucuronosyltransferase ugt-50;UDP-glucuronosyltransferase;glucuronosyltransferase): (Nematoda Life Stage, in situ reporter) PMID:15693946
- unc-30 (Homeobox domain-containing protein;Homeobox protein unc-30): (L4 larva Ce, in situ reporter) PMID:32814896; (Nematoda Life Stage, immunohistochemistry) PMID:7997265
- Y55D5A.1 (Mediator complex subunit 8): (Nematoda Life Stage, in situ reporter) PMID:15693946
- zfh-2 (Zinc Finger and Homeobox;Zinc finger homeobox protein 4;Zinc finger protein): (L4 larva Ce, expression assay) PMID:32814896

Structure: ASGL
one member of Amphid neurons, single ciliated endings, probably chemo-sensory; project into ring via commissure from ventral ganglion, make diverse synaptic connections in ring neuropil
Identifier: WBbt:0003892
Parent terms: is a lateral ganglion left neuron; is a ASG; is a head neuron; is a embryonic cell; part of amphid left sensillum
